Phenotype: abnormal telomere tethering at nuclear periphery during vegetative growth
Species: Schizosaccharomyces pombe
Database: PomBase single-locus phenotype annotations
Description: A cellular process phenotype observed in the vegetative growth phase of the life cycle in which telomere tethering at the nuclear periphery is abnormal.
Identifier: FYPO:0001515
Synonyms: abnormal mitotic telomere tethering at nuclear periphery during vegetative growth; abnormal telomere anchoring at nuclear periphery during vegetative growth; abnormal telomere tethering to NE during vegetative growth
Parent terms: is a abnormal cellular process during vegetative growth; is a abnormal telomere localization to nuclear periphery; is a abnormal chromosome region phenotype during vegetative growth
Child terms with annotated genes: decreased telomere tethering at nuclear periphery during vegetative growth (1)

Genes whose perturbation gives this phenotype (2):
- lem2 (LEM domain nuclear inner membrane protein Heh1/Lem2): lem2delta (deletion, microscopy) PMID:22540024
- man1 (LEM domain-containing protein Man1): man1delta (deletion, microscopy) PMID:22540024

Further genes annotated to more specific terms (1):
- pku80 (Ku domain protein Pku80)
